Relations of Saccharomyces cerevisiae RPL35A in curated interaction databases, through Pathway Commons

RPL35A interacts with ADA2 (IntAct) [PMID 16429126]; ARD1 (BioGRID) [PMID 17541948]; CCL1 (IntAct) [PMID 16429126]; CCT4 (IntAct) [PMID 16429126]; CDC123 (IntAct) [PMID 16429126]; CHC1 (IntAct) [PMID 16429126]; CPA2 (IntAct) [PMID 16429126]; DSN1 (BioGRID) [PMID 21107429]; EAF1 (IntAct) [PMID 16429126]; HAS1 (IntAct) [PMID 16429126]; LSG1 (IntAct/BioGRID) [PMID 16429126, 19737519, 22956913, 23907389]; LTV1 (IntAct) [PMID 16429126]; MDN1 (IntAct) [PMID 16429126]; MED1 (IntAct) [PMID 16429126]; MED11 (IntAct) [PMID 16429126]; MED4 (IntAct) [PMID 16429126]; MED6 (IntAct) [PMID 16429126]; MED7 (IntAct) [PMID 16429126]; MED8 (IntAct) [PMID 16429126]; MRPL3 (IntAct) [PMID 16429126]; MRT4 (IntAct) [PMID 16429126]; NAB2 (BioGRID) [PMID 19840948]; NIP7 (IntAct) [PMID 16429126]; NMD3 (IntAct/BioGRID) [PMID 16429126, 23907389]; NOC4 (BioGRID) [PMID 29361028].
RPL35A interacts with NOP2 (IntAct) [PMID 16429126]; NSA2 (IntAct) [PMID 16429126, 19737519]; ORC1 (BioGRID) [PMID 20595233]; PRO1 (IntAct) [PMID 16429126]; RPF1 (IntAct) [PMID 16429126]; RPF2 (IntAct/BioGRID) [PMID 16429126, 21926967, 22893726, 23788678]; RPL10 (BioGRID) [PMID 24100011]; RPL13A (IntAct/BioGRID) [PMID 16429126, 26195668]; RPL18A (IntAct) [PMID 16429126]; RPL23A (IntAct) [PMID 16429126]; RPL27A (IntAct) [PMID 16429126]; RPL28 (IntAct) [PMID 16429126]; RPL3 (IntAct) [PMID 16429126]; RPL30 (IntAct) [PMID 16429126]; RPL36A (IntAct) [PMID 16429126]; RPL38 (IntAct) [PMID 16429126]; RPL5 (IntAct) [PMID 16429126]; RPL7A (IntAct) [PMID 16429126]; RPN2 (IntAct) [PMID 16429126]; RPS17A (IntAct) [PMID 16429126]; RPS17B (IntAct) [PMID 16429126]; RPS3 (IntAct) [PMID 16429126]; RRN3 (IntAct) [PMID 16429126]; RRP1 (IntAct) [PMID 16429126]; RRP12 (IntAct) [PMID 16429126].
RPL35A interacts with SAP30 (IntAct) [PMID 16429126]; SGF29 (IntAct) [PMID 16429126]; SLA2 (IntAct) [PMID 16429126]; SLF1 (BioGRID) [PMID 22271760, 25569619]; TIF1 (IntAct) [PMID 16429126]; TOM1 (BioGRID) [PMID 27552055]; TOP1 (IntAct) [PMID 16429126]; TOP2 (IntAct) [PMID 16429126]; TRA1 (IntAct) [PMID 16429126]; UTP20 (IntAct) [PMID 16429126]; YAP1 (IntAct) [PMID 16429126].